cytoskeleton
Homo sapiens, Harmonizome dataset COMPARTMENTS Experimental Protein Localization Evidence Scores

Any of the various filamentous elements that form the internal framework of cells, and typically remain after treatment of the cells with mild detergent to remove membrane constituents and soluble components of the cytoplasm. The term embraces intermediate filaments, microfilaments, microtubules, the microtrabecular lattice, and other structures characterized by a polymeric filamentous nature and long-range order within the cell. The various elements of the cytoskeleton not only serve in the maintenance of cellular shape but also have roles in other cellular functions, including cellular movement, cell division, endocytosis, and movement of organelles. (Gene Ontology, GO_0005856)

Set type: cellular component
Association: protein-cellular component associations by integrating evidence from experimental studies
Measurement: association by data aggregation

Genes (832):
CDK5RAP2, DTNBP1, SEPTIN9, NES, PCNT, CANT1, NCSTN, KIAA1671, RHBDD3, TACC3, KIFAP3, IFT20, FABP2, CCDC40, ANAPC4, SHMT2, ACTN4, TIPARP, PSMD12, WDR37, BTD, USP47, ADAMTS20, CALD1, NUTF2,
CD74, ZDHHC18, HAS3, FTH1, FHL2, MAP4, TOP6BL, ANKMY2, KRT24, TERB2, ZNF189, ZNF592, TTI2, SLC60A2, PNPLA1, CLYBL, WDR93, PCYT2, FLNA, PCM1, CEP170, PDLIM7, NCAPH, NECTIN3, PTPRE,
TEKT2, SYNJ2, SMU1, DCXR, SIRAL1, PLEC, PGM2, MKKS, SKA1, MPP1, SPIB, ZNF347, TMEM131, SEPTIN12, KARS1, SUGCT, NME8, CLK4, COL11A1, EFNB1, MED24, KRT13, TSPAN33, INPP4B, SEPTIN2,
NUDT6, ZNF766, LIMA1, SLC24A1, EPS15L1, SLC10A3, ADD1, SRPX2, POFUT3, ACTN1, NAP1L1, LUZP1, VIM, RPL22L1, CASP8, MDH1, DYNC1H1, FRMD1, VSTM2L, RWDD4, MARCHF7, MAP7D3, SLC25A48, DRC9, PEAR1,
KRT23, NIBAN2, DOLPP1, PACS1, MICALL1, AKT1, DSTYK, MCM2, KRT20, MAP7D1, N4BP1, N4BP2, SLC46A3, H1-0, COBL, ADCK2, BPGM, ATP11B, NPM3, TMEM25, WDR83, WDR89, JTB, NUAK1, FGD4,
KEAP1, MEGF6, ANKRD24, PRICKLE3, DHX57, IRAK4, ACVR1C, PDLIM5, TTC39A, DYNC2I1, CYB561D2, TMT1B, MBLAC2, CATSPERQ, PCDHB4, RPAP3, TMTC3, THAP6, YOD1, CROCC, PRMT9, DHDH, PDLIM4, MFSD6, WDR90,
SAXO6, TTLL9, MAD1L1, RTN4R, PFDN5, TRIM46, STC1, PLK4, SUSD6, SHCBP1, C14orf39, CTDP1, SLC3A2, TDRKH, TUB, UQCC6, CEP97, RAB23, CA11, SBF2, PKN2, ENSA, KIF2B, KIF2C, SLC44A2,
TMEM200C, TRUB1, RAB3IP, YIF1A, FAM216A, BFSP1, CDK16, CAMSAP2, PSTK, ENGASE, WWC3, LGI2, STX6, STX8, NUDT17, NUDCD2, LONRF1, LARP6, HIPK1, RAPGEFL1, SIRAL2, DBN1, LMO7, PROCA1, CEP20,
CEP152, DENND5B, RPP30, CLEC11A, APEX1, TNFAIP3, DRAM2, FNDC7, ZNF44, CDC45, ALS2, AVEN, C19orf25, LRCH1, ARHGAP39, ARHGAP33, SLC16A3, APOA4, C6orf52, CDC42, CNN3, MED12, NEU3, HAUS2, HAUS7,
SUSD1, ANKRD10, LIPT2, UBE2K, KNSTRN, KATNA1, ATF4, ZNF557, MARCKSL1, FBLN1, LDLRAP1, CCT8, SNAP29, SNAP25, OFD1, FLII, FBXO7, FAM184A, ZNF185, CYLD, TACC1, CARD10, KIF5B, STRN3, TOR1AIP1,
CRYBG1, MCM3, DLK1, MINDY1, SLC35A5, TMEM115, DPY19L3, CCDC66, TBC1D9, FRMD4B, ASRGL1, XKR4, BUD31, AATF, BCO2, CYB5D2, SH3BP2, CSK, TAF1A, BRMS1, PRKRIP1, C21orf91, MTMR11, GTSF1, MRPL34,
CYB5B, OSGEP, ID3, ID2, GSN, TAGLN2, GINS4, RMND5A, SPAG7, PNPLA7, RAI14, RESF1, GPR132, COPA, GTF2E1, DNAL1, DNAL4, SOCS6, CCDC125, ATG5, ZNF74, PARVA, AK5, SEPTIN10, STUB1,
CNNM4, MYH9, SEC62, TRPC7, TNNC1, BEND2, TUBGCP4, TUBGCP5, ZNF76, TMOD3, MYO5A, MYO5B, NIN, TGIF1, SPTAN1, HPS4, TGDS, BZW2, UNC5CL, HTRA2, TRNAU1AP, ATRIP, SLC1A4, NUP35, LPIN2,
F11R, ANO7, DECR2, NEDD4, EDRF1, CWC25, C9orf40, OTUD3, HEY1, DUSP6, CEP164, PAN3, TSEN2, CFAP119, FMO3, CARNMT1, TRIM38, RNF25, ATP6AP1, SERGEF, MTCL3, DNAJC5, DNAJC8, PCLO, CETN3,
AKAP9, AKAP7, NTRK3, ERBB3, FRMD5, DPF2, FEZ1, TXLNA, TM6SF1, SNORA25, ZNF175, ZNF174, NCAN, ZRANB3, VPS45, TIMM17B, CLNS1A, NDRG2, NYAP2, PKDCC, NELL2, RENBP, SEPTIN3, SEPTIN7, SEPTIN5,
MED20, OBI1, ATP6V1H, RELL1, NFE2L2, NDRG1, MYCBP, TARS1, EIF2B4, CCDC117, AACS, BCAR3, ZC3H11A, ARAP2, MAPRE1, MPRIP, COP1, STXBP4, STXBP1, SCYL3, MTMR4, PRSS12, TMEM17, ITFG1, POLR2C,
HOXC8, ICE1, PRKCI, YJU2, CAPRIN2, PODXL, CGNL1, JAZF1, BLTP1, PLEKHA4, CGREF1, CENPB, ZNF573, UQCC1, IDO1, SMARCA2, TLE1, GIGYF1, EIF4A2, DYNC2I2, WDR35, RNASEH1, IFT22, EIPR1, CDC7,
AUNIP, TFPI, CCDC15, GAS6, RAB11FIP5, RAB11FIP3, BBLN, COL1A1, AGA, RHOBTB1, RAB15, ZNF280D, SYNJ1, POLR3H, MRPS10, ERCC5, CEP192, TRIM52, DIAPH3, APBB3, VHL, USF3, KIF3C, ENTPD1, MBP,
NEGR1, POLR3E, POLR3F, NPFFR2, KXD1, CHID1, CD99L2, SRA1, CLMB, CPA4, SLAIN2, CHMP1A, WWC2, PHF8, NIT2, KIAA0753, TEKT5, NFATC4, NFATC2, TRPC4AP, ZNF81, DST, P2RX4, TWSG1, TYSND1,
MAPK3, RIC8B, CLDND1, TMEM138, OGT, DDHD2, SFR1, P2RY11, HSCB, SYNPO, MAPK1, RTRAF, CFAP410, SRRM3, ASAP1, TARS2, ADNP, CUEDC1, TCEA2, SMAD7, ZNF701, PLAT, ANKAR, ARHGAP29, DYNC1LI1,
PHC3, RPA1, TFAP2A, KRT8, KRT2, CNTROB, KIAA1549, ALPK1, GTF2F2, KCNK6, VANGL1, NMT1, DDX60, CNKSR1, PGS1, ZNF786, DGCR8, PRAMEF12, LHFPL2, WDR47, ENOX2, ZSCAN12, HOOK3, OTUD7B, PRSS8,
GANC, CEP350, SPIRE2, PSMD1, DAPK1, UBQLN4, SYNE2, TCTN1, TCTN3, COL21A1, OAZ1, MRPL18, PSMD10, GLIPR2, ZNF415, GPR142, EXD2, EXD3, XRCC4, CDC42EP4, CDC42EP1, CDC42EP2, NUP107, ACTN2, HEMK2,
ANAPC7, KCTD17, IGBP1, CAPS2, IFT43, NOTCH3, MEAF6, TRAPPC14, ALG2, TSPAN12, ARHGAP40, RSRC2, MPHOSPH9, PSMB7, BBOF1, CHMP5, PTPN18, DLGAP5, GSDMC, PHACTR4, PRKAR2B, ZNF112, AAAS, PSMB4, PSMB3,
DYNC1I2, PGLS, NGLY1, CCP110, FKBP11, SORBS1, GPATCH2, DENND2B, LRIF1, SNAP91, CRTAP, KLK10, ZYG11B, ABCB6, KNTC1, DCTN2, ARL6, RBM23, FAM91A1, SCNN1D, TNFRSF12A, LRRC7, ZNF274, MAP7, CEMIP,
WAPL, OBSL1, ZFP90, SLC31A2, IGF2, ZNF846, TRAPPC8, MAPKAPK2, TOM1L2, YWHAG, TNKS2, KIFC1, CISH, NCOA5, SLC38A6, BLOC1S6, PLCD1, LSM6, FSD1L, CEP128, TRIM2, DENND10, FRYL, FCHSD2, SIGLEC10,
B4GALNT4, XIRP1, TSPYL2, TMTC2, ZNF519, INPP1, USP10, IP6K2, FANCL, CHPF, STRN, MDN1, PDE8B, QTRT2, GIT2, STN1, STAG2, ZFC3H1, PXK, EIF4EBP2, MAP4K3, TET1, ACADS, TLN1, DHRSX,
DHRS1, ELL2, TRAF3, IGFN1, EYA2, EYA4, AMIGO3, NFE2, ZNF619, SMTN, HPF1, ZNF408, BPTF, CDCP1, GNB5, FAAP100, DDX59, RIOK3, SCLT1, ZC2HC1A, MMP15, FLNB, DCAF13, COPB2, LAS1L,
NSFL1C, ZNF397, GTPBP10, PRC1, PSMD9, KLHL23, RPRD2, HMMR, UAP1L1, QRSL1, UXT, TMC3, ATG4A, RETREG2, GYS1, DEMA1, MAP2K5, CLEC16A, INTS6, BRME1, DNAJA2, DNAJA1, TTC4, CHD3, SMAD4,
EIF1AD, ZFAND1, ZFAND6, CEP57, CTPS1, DGLUCY, RAPH1, VLDLR, ZNF263, ZC4H2, ZNF768, DHX34, CENPU, SSH3, CENPE, EXOC6, EXOC1, BSDC1, EMC3, IQCB1, ANKRD45, MRRF, HARBI1, CFAP54, SPRING1,
UBASH3B, ARHGEF28, TMEM132C, SPAG1, RBM39, RBM33, KANSL1, FAM161B, USPL1, SHLD2, PPDPF, PACRGL, NDOR1, PCIF1, ZFP62, ZFP69, PCF11, ARL11, RPIA, PSMA3, BAG2, ZNF654, PAFAH1B1, CEP72, IPO4,
FAM53A, ERP29, LRRFIP2, EXOSC4, EXOSC9, TBCA, C1RL, FNIP2, TAF5, TMEM186, AXL, AURKA, NEK8, DFFA, TTBK2, CCDC59, MIX23, CCDC57, WASHC3, APOB, MRPS23, ESAM, MRM3, PPP2R1B, LYSMD4,
ACVR2B, CLK3, TRDMT1, CMTM6, CPE, NHERF1, MPZL1, GP1BA, PXN, NTAN1, POLR1F, RNF141, DNAJB9, KIF18A, AHSA2P, SMG7, UBR4, AGPAT2, ENKD1, INPP5B, VPS37A, KCTD4, TAS2R42, PPP1R12B, PPP1R12A,
PGM3, PGM1, PMS2, PMS1, ADAM22, ADAM23, PSMA1, SVIL, MFN1, NCAPG, LAMP2, DDX10, LCP1, APOL6, ERAL1, ZC3H4, ZC3H8, KIF26B, USP37, TRPM2, BCAS4, MTRR, SYTL4, SYTL5, SZT2,
SQLE, PDGFA, ARL6IP6, PIK3R3, KIAA0825, CD82, NAE1
